ADAMTS6 (Homo sapiens): relations recorded in curated interaction databases

ADAMTS6 interacts with ATF2 (BIND) [PMID 15546613]; CDC6 (BIND) [PMID 16109380]; CSNK2A1 (BIND) [PMID 15893730]; CSNK2B (BIND) [PMID 15893730]; CTDP1 (BIND) [PMID 15893730]; DDX39A (BioGRID) [PMID 32393512]; DR1 (BIND) [PMID 15893730]; DRAP1 (BIND) [PMID 15893730]; E2F1 (BIND) [PMID 15706352]; E2F2 (BIND) [PMID 15706352]; E2F3 (BIND) [PMID 15706352]; E2F4 (BIND) [PMID 11799067, 15525513, 15706352, 15782160]; ERCC3 (BIND) [PMID 15893730]; ERP29 (IntAct/BioGRID) [PMID 30021884]; FOXM1 (BIND) [PMID 15654331]; GTF2F1 (BIND) [PMID 15893730]; JUN (BIND) [PMID 15546613]; KDM5A (BIND) [PMID 15949438]; MCM5 (BIND) [PMID 16109380]; MED23 (BIND) [PMID 15893730]; MYC (BIND) [PMID 15944709]; NEK4 (IntAct/BioGRID) [PMID 25798074]; NR3C1 (BioGRID) [PMID 31182584]; ORC1 (BIND) [PMID 16109380]; ORC2 (BIND) [PMID 16109380].
ADAMTS6 interacts with ORC4 (BIND) [PMID 16109380]; POLR2A (BIND) [PMID 15899964]; POLR2D (BIND) [PMID 15893730]; RB1 (BIND) [PMID 15949438]; RBL2 (BIND) [PMID 15525513, 15949438]; REST (BioGRID) [PMID 27976729]; RHOBTB1 (BIND) [PMID 15949438]; RNF2 (BioGRID) [PMID 24457600]; SNTA1 (BioGRID) [PMID 15123239]; STAT5A (BIND) [PMID 15735688]; SUB1 (BIND) [PMID 15893730]; TAF1 (BIND) [PMID 12808131, 15899964]; TBP (BIND) [PMID 15893730].